Organism: Schizosaccharomyces pombe
Source: PomBase single-locus phenotype annotations (part 2 of 5)

Genes whose perturbation gives this phenotype, continued:
- ght4 (hexose transporter Ght4): ght4delta (deletion, cell growth assay) PMID:37787768
- gid10: gid10delta (deletion, cell growth assay) PMID:37787768
- gih35: gih35delta (deletion, cell growth assay) PMID:37787768
- git3 (G-protein-coupled receptor Git3): git3delta (deletion, cell viability assay) PMID:34984977; git3delta (deletion, cell growth assay) PMID:37787768
- git5: git5delta (deletion, cell growth assay) PMID:37787768
- glm2: glm2delta (deletion, cell growth assay) PMID:37787768
- glo1 (glyoxalase I glo1): glo1delta (deletion, cell growth assay) PMID:37787768
- glo2: glo2delta (deletion, cell growth assay) PMID:37787768
- gls2: gls2delta (deletion, cell growth assay) PMID:37787768
- gmh1: gmh1delta (deletion, cell growth assay) PMID:37787768
- gmh4: gmh4delta (deletion, cell growth assay) PMID:37787768
- gms1: gms1delta (deletion, cell growth assay) PMID:37787768
- got1: got1delta (deletion, cell growth assay) PMID:37787768
- gpa2: gpa2delta (deletion, cell growth assay) PMID:37787768
- gpc1: gpc1delta (deletion, cell growth assay) PMID:37787768
- gpd1: gpd1delta (deletion, cell viability assay) PMID:34984977; gpd1delta (deletion, cell growth assay) PMID:37787768
- gpd2: gpd2delta (deletion, cell viability assay) PMID:34984977; gpd2delta (deletion, cell growth assay) PMID:37787768
- gpd3: gpd3delta (deletion, cell growth assay) PMID:37787768
- gpl1: gpl1delta (deletion, cell growth assay) PMID:37787768
- grp1: grp1delta (deletion, cell growth assay) PMID:37787768
- grp2 (Golgi GRIP domain protein Grp2): grp2delta (deletion, cell growth assay) PMID:37787768
- grt1: grt1delta (deletion, cell growth assay) PMID:37787768
- grx3 (CIA machinery monothiol glutaredoxin Grx3): grx3delta (deletion, cell growth assay) PMID:37787768
- gsa1: gsa1delta (deletion, cell growth assay) PMID:37787768
- gsf1: gsf1delta (deletion, cell growth assay) PMID:37787768
- gsk3: gsk3delta (deletion, cell growth assay) PMID:37787768
- gst2: gst2delta (deletion, cell growth assay) PMID:37787768
- gst3: gst3delta (deletion, cell growth assay) PMID:37787768
- gto2: gto2delta (deletion, cell growth assay) PMID:37787768
- gtr1: gtr1delta (deletion, cell growth assay) PMID:37787768
- guf1: guf1delta (deletion, cell growth assay) PMID:37787768
- gyp1: gyp1delta (deletion, cell growth assay) PMID:37787768
- gyp2: gyp2delta (deletion, cell growth assay) PMID:37787768
- gyp3: gyp3delta (deletion, cell growth assay) PMID:34984977; gyp3delta (deletion, cell growth assay) PMID:37787768
- hac1: hac1delta (deletion, cell growth assay) PMID:37787768
- hal4: hal4delta (deletion, cell growth assay) PMID:37787768
- ham1: ham1delta (deletion, cell growth assay) PMID:37787768
- hap2: hap2delta (deletion, cell growth assay) PMID:37787768
- hba1: hba1delta (deletion, cell growth assay) PMID:37787768
- hbs1: hbs1delta (deletion, cell growth assay) PMID:37787768
- hel2: rqt1delta (deletion, cell growth assay) PMID:37787768
- hem12: hem12delta (deletion, cell growth assay) PMID:37787768
- hem14 (protoporphyrinogen oxidase): hem14delta (deletion, cell growth assay) PMID:37787768
- hem2: hem2delta (deletion, cell growth assay) PMID:37787768
- hem25: hem25delta (deletion, cell growth assay) PMID:37787768
- hgh1: hgh1delta (deletion, cell growth assay) PMID:37787768
- hhf3: hhf3delta (deletion, cell growth assay) PMID:37787768
- hht1 (histone H3 h3.1): hht1delta (deletion, cell growth assay) PMID:37787768
- hht2: hht2delta (deletion, cell growth assay) PMID:37787768
- hht3: hht3delta (deletion, cell growth assay) PMID:37787768
- hhy1: hhy1delta (deletion, cell growth assay) PMID:37787768
- hip1: hip1delta (deletion, cell growth assay) PMID:37787768
- hip3: hip3delta (deletion, cell growth assay) PMID:37787768
- his2: his2delta (deletion, cell growth assay) PMID:37787768
- his4: his4delta (deletion, cell growth assay) PMID:37787768
- his5: his5delta (deletion, cell growth assay) PMID:37787768
- hmt2: hmt2delta (deletion, cell growth assay) PMID:37787768
- hob1: hob1delta (deletion, cell growth assay) PMID:37787768
- hob2 (protein hob2): hob2delta (deletion, cell growth assay) PMID:37787768
- hob3: hob3delta (deletion, cell growth assay) PMID:37787768
- hop1: hop1delta (deletion, cell growth assay) PMID:37787768
- hos2: hos2delta (deletion, cell growth assay) PMID:37787768
- hot13: hot13delta (deletion, cell growth assay) PMID:37787768
- hpm1: hpm1delta (deletion, cell growth assay) PMID:37787768
- hpt1: hpt1delta (deletion, cell growth assay) PMID:37787768
- hpz2: hpz2delta (deletion, cell growth assay) PMID:37787768
- hrd1: hrd1delta (deletion, cell growth assay) PMID:37787768
- hrd3: hrd3delta (deletion, cell growth assay) PMID:37787768
- hri1: hri1delta (deletion, cell growth assay) PMID:37787768
- hri2 (eIF2 alpha kinase Hri2): hri2delta (deletion, cell growth assay) PMID:37787768
- hry1: hry1delta (deletion, cell growth assay) PMID:37787768
- hsp104: hsp104delta (deletion, cell growth assay) PMID:37787768
- hsp16 (heat shock protein Hsp16): hsp16delta (deletion, cell growth assay) PMID:37787768
- hsp20: hsp20delta (deletion, cell growth assay) PMID:37787768
- hsp3102: hsp3102delta (deletion, cell growth assay) PMID:37787768
- hsp3103: hsp3103delta (deletion, cell growth assay) PMID:37787768
- hsp9 (lipid-binding protein Hsp9): hsp9delta (deletion, cell growth assay) PMID:37787768
- hsr1: hsr1delta (deletion, cell growth assay) PMID:37787768
- hst4: hst4delta (deletion, cell growth assay) PMID:37787768
- hta1: hta1delta (deletion, cell growth assay) PMID:37787768
- htr11: htr11delta (deletion, cell growth assay) PMID:37787768
- hua1: hua1delta (deletion, cell growth assay) PMID:37787768
- hut1: hut1delta (deletion, cell growth assay) PMID:37787768
- hxk1: hxk1delta (deletion, cell growth assay) PMID:37787768
- ibp1 (Cdc25 family phosphatase Ibp1): ibp1delta (deletion, cell growth assay) PMID:37787768
- ice2: ice2delta (deletion, cell growth assay) PMID:37787768
- icl1 (isocitrate lyase): icl1delta (deletion, cell growth assay) PMID:37787768
- icp55: icp55delta (deletion, cell growth assay) PMID:37787768
- idh2: idh2delta (deletion, cell growth assay) PMID:37787768
- idn1: idn1delta (deletion, cell growth assay) PMID:37787768
- iec1: iec1delta (deletion, cell growth assay) PMID:37787768
- iec3: iec3delta (deletion, cell growth assay) PMID:37787768
- iec5: iec5delta (deletion, cell growth assay) PMID:37787768
- ies2: ies2delta (deletion, cell growth assay) PMID:37787768
- ifs1: ifs1delta (deletion, cell growth assay) PMID:37787768
- ilv6 (acetolactate synthase regulatory subunit Ilv6): ilv6delta (deletion, cell growth assay) PMID:37787768
- ima1: ima1delta (deletion, cell growth assay) PMID:37787768
- imp2: imp2delta (deletion, cell growth assay) PMID:37787768
- imt1: imt1delta (deletion, cell growth assay) PMID:37787768
- imt2: imt2delta (deletion, cell growth assay) PMID:37787768
- ina22: ina22delta (deletion, cell growth assay) PMID:37787768
- inh1: inh1delta (deletion, cell growth assay) PMID:37787768
- inp2: inp2delta (deletion, cell growth assay) PMID:37787768
- inp53: inp53delta (deletion, cell growth assay) PMID:37787768
- int6: int6delta (deletion, cell viability assay) PMID:34984977
- inv1: inv1delta (deletion, cell growth assay) PMID:37787768
- inv2: inv2delta (deletion, cell growth assay) PMID:37787768
- iph1: iph1delta (deletion, cell growth assay) PMID:37787768
- ipk1: ipk1delta (deletion, cell growth assay) PMID:37787768
- ips1: ips1delta (deletion, cell growth assay) PMID:37787768
- irc3: irc3delta (deletion, cell growth assay) PMID:37787768
- irc6: irc6delta (deletion, cell growth assay) PMID:37787768
- irs4: irs4delta (deletion, cell growth assay) PMID:37787768
- ish1: ish1delta (deletion, cell growth assay) PMID:37787768
- isp3: isp3delta (deletion, cell growth assay) PMID:37787768
- isp4: isp4delta (deletion, cell growth assay) PMID:37787768
- isp6: isp6delta (deletion, cell growth assay) PMID:37787768
- isp7: isp7delta (deletion, cell growth assay) PMID:37787768
- iss10: iss10delta (deletion, cell growth assay) PMID:37787768
- iss9: iss9delta (deletion, cell growth assay) PMID:37787768
- ist2: ist2delta (deletion, cell growth assay) PMID:37787768
- ivn1: ivn1delta (deletion, cell growth assay) PMID:37787768
- iwr1: iwr1delta (deletion, cell growth assay) PMID:37787768
- izh2: izh2delta (deletion, cell growth assay) PMID:37787768
- izh3: izh3delta (deletion, cell growth assay) PMID:37787768
- jmj1: jmj1delta (deletion, cell growth assay) PMID:37787768
- jmj4: jmj4delta (deletion, cell growth assay) PMID:37787768
- kap114 (karyopherin/importin beta family nuclear import signal receptor Kap14): kap114delta (deletion, cell growth assay) PMID:37787768
- kap123 (karyopherin/importin beta family nuclear import signal receptor Kap123): kap123delta (deletion, cell growth assay) PMID:37787768
- ker1: ker1delta (deletion, cell growth assay) PMID:37787768
- kgd1 (alpha-ketoglutarate dehydrogenase): kgd1delta (deletion, cell viability assay) PMID:34984977; kgd1delta (deletion, cell growth assay) PMID:37787768
- kgd2 (dihydrolipoyllysine-residue succinyltransferase): kgd2delta (deletion, cell growth assay) PMID:37787768
- kgd4: kgd4delta (deletion, cell growth assay) PMID:37787768
- kin1: kin1delta (deletion, cell growth assay) PMID:37787768
- klf1: klf1delta (deletion, cell growth assay) PMID:37787768
- klp3: klp3delta (deletion, cell growth assay) PMID:37787768
- klp5: klp5delta (deletion, cell growth assay) PMID:37787768
- klp6: klp6delta (deletion, cell growth assay) PMID:37787768
- klp8: klp8delta (deletion, cell growth assay) PMID:37787768
- klp9: klp9delta (deletion, cell growth assay) PMID:37787768
- kpa1: kpa1delta (deletion, cell growth assay) PMID:37787768
- kti12: kti12delta (deletion, cell growth assay) PMID:37787768
- lac1: lac1delta (deletion, cell growth assay) PMID:37787768
- laf1: laf1delta (deletion, cell growth assay) PMID:37787768
- lag1: lag1delta (deletion, cell growth assay) PMID:37787768
- lam2: lam2delta (deletion, cell growth assay) PMID:37787768
- lcp1: lcp1delta (deletion, cell growth assay) PMID:37787768
- ldb1: ldb1delta (deletion, cell growth assay) PMID:37787768
- lem2: lem2delta (deletion, cell growth assay) PMID:37787768
- leo1: leo1delta (deletion, cell growth assay) PMID:37787768
- les1: les1delta (deletion, cell growth assay) PMID:37787768
- lin1: lin1delta (deletion, cell growth assay) PMID:37787768
- lip2: lip2delta (deletion, cell growth assay) PMID:37787768
- llp1 (ribosome biogenesis protein Llp1): llp1delta (deletion, cell growth assay) PMID:37787768
- lmb1 (plasma membrane LMBR1-like multi-pass membrane protein, human LMBRD2 ortholog, implicated in signaling): lmb1delta (deletion, cell growth assay) PMID:37787768
- lon1: lon1delta (deletion, cell growth assay) PMID:37787768
- loz1 (zf-C2H2 type transcription factor): loz1delta (deletion, cell growth assay) PMID:37787768
- lsb4: lsb4delta (deletion, cell growth assay) PMID:37787768
- lsb6: lsb6delta (deletion, cell growth assay) PMID:37787768
- lsc2: lsc2delta (deletion, cell growth assay) PMID:37787768
- lsd90: lsd90delta (deletion, cell growth assay) PMID:37787768
- lsm1: lsm1delta (deletion, cell growth assay) PMID:37787768
- lsm8: lsm8delta (deletion, cell growth assay) PMID:37787768
- ltc2 (BAR and PH domain-containing protein): ltc2delta (deletion, cell growth assay) PMID:37787768
- ltv1: ltv1delta (deletion, cell growth assay) PMID:37787768
- lub1 (WD repeat protein Lub1): lub1delta (deletion, cell growth assay) PMID:37787768
- lvs1: lvs1delta (deletion, cell growth assay) PMID:37787768
- maa1: maa1delta (deletion, cell growth assay) PMID:37787768
- mad2: mad2delta (deletion, cell growth assay) PMID:37787768
- mae1: mae1delta (deletion, cell growth assay) PMID:37787768
- mag1: mag1delta (deletion, cell growth assay) PMID:37787768
- mak1: mak1delta (deletion, cell growth assay) PMID:37787768
- mak2: mak2delta (deletion, cell growth assay) PMID:37787768
- mak3: mak3delta (deletion, cell growth assay) PMID:37787768
- mal1: mal1delta (deletion, cell growth assay) PMID:37787768
- mal3: mal3delta (deletion, cell growth assay) PMID:37787768
- mam2: mam2delta (deletion, cell growth assay) PMID:37787768
- mam3 (cell surface adhesion protein for conjugation Mam3): mam3delta (deletion, cell growth assay) PMID:37787768
- mam4: mam4delta (deletion, cell growth assay) PMID:37787768
- man1: man1delta (deletion, cell growth assay) PMID:37787768
- mas5: mas5delta (deletion, cell growth assay) PMID:37787768
- mat3-Mi: mat3-Midelta (deletion, cell growth assay) PMID:37787768
- mbx2: mbx2delta (deletion, cell growth assay) PMID:37787768
- mca1: mca1delta (deletion, cell growth assay) PMID:37787768
- mcp6: mcp6delta (deletion, cell growth assay) PMID:37787768
- mdb1: mdb1delta (deletion, cell growth assay) PMID:37787768
- mde1: mde1delta (deletion, cell growth assay) PMID:37787768
- mde4: mde4delta (deletion, cell growth assay) PMID:37787768
- mdh1: mdh1delta (deletion, cell growth assay) PMID:37787768
- mdm31: mdm31delta (deletion, cell growth assay) PMID:37787768
- med1: med1delta (deletion, cell growth assay) PMID:37787768
- med13: med13delta (deletion, cell growth assay) PMID:37787768
- med18: med18delta (deletion, cell growth assay) PMID:37787768
- mef2: gfm2delta (deletion, cell growth assay) PMID:37787768
- mei3: mei3delta (deletion, cell growth assay) PMID:37787768
- mei4: mei4delta (deletion, cell growth assay) PMID:37787768
- mep33: mep33delta (deletion, cell growth assay) PMID:37787768
- mes1: mes1delta (deletion, cell growth assay) PMID:37787768
- met3: met3delta (deletion, cell growth assay) PMID:37787768
- meu10: meu10delta (deletion, cell growth assay) PMID:37787768
- meu13: meu13delta (deletion, cell growth assay) PMID:37787768
- meu18: meu18delta (deletion, cell growth assay) PMID:37787768
- meu23: meu23delta (deletion, cell growth assay) PMID:37787768
- meu26 (protein meu26): meu26delta (deletion, cell growth assay) PMID:37787768
- meu32: meu32delta (deletion, cell growth assay) PMID:37787768
- meu6: meu6delta (deletion, cell growth assay) PMID:37787768
- mex67: mex67delta (deletion, cell growth assay) PMID:37787768
- mfc1: mfc1delta (deletion, cell growth assay) PMID:37787768
- mfm1: mfm1delta (deletion, cell growth assay) PMID:37787768
- mfs1: mfs1delta (deletion, cell growth assay) PMID:37787768
- mfs3: mfs3delta (deletion, cell growth assay) PMID:37787768
- mgr2: mgr2delta (deletion, cell growth assay) PMID:37787768
- mib1 (DNAJC11 family protein): mib1delta (deletion, cell growth assay) PMID:37787768
- mic10: mic10delta (deletion, cell growth assay) PMID:37787768
- mic19: mic19delta (deletion, cell growth assay) PMID:37787768
- mic26: mic26delta (deletion, cell growth assay) PMID:37787768
- mic60: mic60delta (deletion, cell growth assay) PMID:37787768
- mid1 (anillin-related medial ring protein Mid1): mid1delta (deletion, cell growth assay) PMID:37787768
- mil1: mil1delta (deletion, cell growth assay) PMID:37787768
- min8: min8delta (deletion, cell growth assay) PMID:37787768
- mit1 (SHREC complex ATP-dependent chromatin remodeller Mit1): mit1delta (deletion, cell growth assay) PMID:37787768
- mix17: mix17delta (deletion, cell growth assay) PMID:37787768
- mkh1: mkh1delta (deletion, cell growth assay) PMID:37787768
- mkt1: mkt1delta (deletion, cell growth assay) PMID:37787768
- mlg1: mlg1delta (deletion, cell growth assay) PMID:37787768
- mlh1: mlh1delta (deletion, cell growth assay) PMID:37787768
- mlo1: mlo1delta (deletion, cell growth assay) PMID:37787768
- mlo2: mlo2delta (deletion, cell growth assay) PMID:37787768
- mmb1: mmb1delta (deletion, cell growth assay) PMID:37787768
- mmc1: mmc1delta (deletion, cell growth assay) PMID:37787768
- mmf2: mmf2delta (deletion, cell growth assay) PMID:37787768
- mmp2: mmp2delta (deletion, cell growth assay) PMID:37787768
- mms1: mms1delta (deletion, cell growth assay) PMID:37787768
- mms19: mms19delta (deletion, cell growth assay) PMID:37787768
- mms2: mms2delta (deletion, cell growth assay) PMID:37787768
- mmt1: mmt1delta (deletion, cell growth assay) PMID:37787768
- mnh1 (protein mago nashi): mnh1delta (deletion, cell growth assay) PMID:37787768
- mni1: mni1delta (deletion, cell growth assay) PMID:37787768
- mns1: mns1delta (deletion, cell growth assay) PMID:37787768
- moc3: moc3delta (deletion, cell growth assay) PMID:37787768
- mod21: mod21delta (deletion, cell growth assay) PMID:37787768
- mod5: mod5delta (deletion, cell growth assay) PMID:37787768
- moe1 (translation initiation factor eIF3d): moe1delta (deletion, cell viability assay) PMID:34984977
- mok11: mok11delta (deletion, cell growth assay) PMID:37787768
- mok12: mok12delta (deletion, cell growth assay) PMID:37787768
- mok13: mok13delta (deletion, cell growth assay) PMID:37787768
- mok14: mok14delta (deletion, cell growth assay) PMID:37787768
- mot2: mot2delta (deletion, cell growth assay) PMID:37787768
- mpa1: mpa1delta (deletion, cell growth assay) PMID:37787768
- mpd1: mpd1delta (deletion, cell growth assay) PMID:37787768
- mpf2: mpf2delta (deletion, cell growth assay) PMID:37787768
- mpg2 (mannose-1-phosphate guanyltransferase): mpg2delta (deletion, cell growth assay) PMID:37787768
- mph1: mph1delta (deletion, cell growth assay) PMID:37787768
- mpn1: mpn1delta (deletion, cell growth assay) PMID:37787768
- mpp6: mpp6delta (deletion, cell growth assay) PMID:37787768
- mpr1: mpr1delta (deletion, cell growth assay) PMID:37787768
- mrc1: mrc1delta (deletion, cell growth assay) PMID:37787768
- mrf1: mrf1delta (deletion, cell growth assay) PMID:37787768
- mrh5: mrh5delta (deletion, cell growth assay) PMID:37787768
- mrm1: mrm1delta (deletion, cell growth assay) PMID:37787768
- mrm2: mrm2delta (deletion, cell growth assay) PMID:37787768
- mrpl1: mrpl1delta (deletion, cell viability assay) PMID:34984977; mrpl1delta (deletion, cell growth assay) PMID:37787768
- mrpl39: mrpl39delta (deletion, cell growth assay) PMID:37787768
- mrs2 (magnesium ion transporter Mrs2): mrs2delta (deletion, cell growth assay) PMID:37787768
- mrs3: mrs3delta (deletion, cell growth assay) PMID:37787768
- mrt4: mrt4delta (deletion, cell growth assay) PMID:37787768
- mrx11: mrx11delta (deletion, cell growth assay) PMID:37787768
- mrx21: mrx21delta (deletion, cell growth assay) PMID:37787768
- mrz1: mrz1delta (deletion, cell growth assay) PMID:37787768
- msd1: msd1delta (deletion, cell growth assay) PMID:37787768
- msh2: msh2delta (deletion, cell growth assay) PMID:37787768
- msh3: msh3delta (deletion, cell growth assay) PMID:37787768
- msh6: msh6delta (deletion, cell growth assay) PMID:37787768
- msn5: msn5delta (deletion, cell growth assay) PMID:37787768
- mso1: mso1delta (deletion, cell growth assay) PMID:37787768
- mss1: mss1delta (deletion, cell growth assay) PMID:37787768
- mss116: mss116delta (deletion, cell growth assay) PMID:37787768
- msy2: msy2delta (deletion, cell growth assay) PMID:37787768
- mta1: mta1delta (deletion, cell growth assay) PMID:37787768
- mtg1: mtg1delta (deletion, cell growth assay) PMID:37787768
- mti2: mti2delta (deletion, cell growth assay) PMID:37787768
- mtl3: mtl3delta (deletion, cell growth assay) PMID:37787768
- mto1: mto1delta (deletion, cell growth assay) PMID:37787768
- mtq2: mtq2delta (deletion, cell growth assay) PMID:37787768
- mtx1: mtx1delta (deletion, cell growth assay) PMID:37787768
- mub1 (MYND-type zinc finger protein Mub1): mub1delta (deletion, cell growth assay) PMID:37787768
- mud1: mud1delta (deletion, cell growth assay) PMID:37787768
- mug10: mug10delta (deletion, cell growth assay) PMID:37787768
- mug100: mug100delta (deletion, cell growth assay) PMID:37787768
- mug103: mug103delta (deletion, cell growth assay) PMID:37787768
- mug106: mug106delta (deletion, cell growth assay) PMID:37787768
- mug109: mug109delta (deletion, cell growth assay) PMID:37787768
- mug111: mug111delta (deletion, cell growth assay) PMID:37787768
- mug115: mug115delta (deletion, cell growth assay) PMID:37787768
- mug117: mug117delta (deletion, cell growth assay) PMID:37787768
- mug121 (protein mug121): mug121delta (deletion, cell growth assay) PMID:37787768
- mug124: mug124delta (deletion, cell growth assay) PMID:37787768
- mug125: mug125delta (deletion, cell growth assay) PMID:37787768
- mug131: mug131delta (deletion, cell growth assay) PMID:37787768
- mug132 (protein Mug132): mug132delta (deletion, cell growth assay) PMID:37787768
- mug14: mug14delta (deletion, cell growth assay) PMID:37787768
- mug143: mug143delta (deletion, cell growth assay) PMID:37787768
- mug162: mug162delta (deletion, cell growth assay) PMID:37787768
- mug170 (arrestin family membrane adaptor Mug170): mug170delta (deletion, cell growth assay) PMID:37787768
- mug178: mug178delta (deletion, cell growth assay) PMID:37787768
- mug191: mug191delta (deletion, cell growth assay) PMID:37787768
- mug20: mug20delta (deletion, cell growth assay) PMID:37787768
- mug30: mug30delta (deletion, cell growth assay) PMID:37787768
- mug35 (protein mug35): mug35delta (deletion, cell growth assay) PMID:37787768
- mug4: mug4delta (deletion, cell growth assay) PMID:37787768
- mug45: mug45delta (deletion, cell growth assay) PMID:37787768
- mug5: mug5delta (deletion, cell growth assay) PMID:37787768
- mug51: whr1delta (deletion, cell growth assay) PMID:37787768
- mug57: mug57delta (deletion, cell growth assay) PMID:37787768
- mug58: mug58delta (deletion, cell growth assay) PMID:37787768
- mug68: mug68delta (deletion, cell growth assay) PMID:37787768
- mug70: mug70delta (deletion, cell growth assay) PMID:37787768
- mug72: mug72delta (deletion, cell growth assay) PMID:37787768
- mug73: mug73delta (deletion, cell growth assay) PMID:37787768
- mug94: mug94delta (deletion, cell growth assay) PMID:37787768
- mug95: mug95delta (deletion, cell growth assay) PMID:37787768
- mug96 (protein mug96): mug96delta (deletion, cell growth assay) PMID:37787768
- mug97 (protein mug97): mug97delta (deletion, cell growth assay) PMID:37787768
- mus7: mus7delta (deletion, cell growth assay) PMID:37787768
- mus81: mus81delta (deletion, cell growth assay) PMID:37787768
- mvp1: mvp1delta (deletion, cell growth assay) PMID:37787768
- mxr1: mxr1delta (deletion, cell growth assay) PMID:37787768
- mxr2: mxr2delta (deletion, cell growth assay) PMID:37787768
- myo1: myo1delta (deletion, cell growth assay) PMID:37787768
- myp2: myp2delta (deletion, cell growth assay) PMID:37787768
- mzm1: mzm1delta (deletion, cell growth assay) PMID:37787768
- naa20: naa20delta (deletion, cell growth assay) PMID:37787768
- naa35: naa35delta (deletion, cell growth assay) PMID:37787768
- naa38: naa38delta (deletion, cell growth assay) PMID:37787768
- naa40: naa40delta (deletion, cell growth assay) PMID:37787768
- nab2: nab2delta (deletion, cell growth assay) PMID:37787768
- nab3: nab3delta (deletion, cell growth assay) PMID:37787768
- nap2: nap2delta (deletion, cell growth assay) PMID:37787768
- nas6: nas6delta (deletion, cell growth assay) PMID:37787768
- nat10: nat10delta (deletion, cell growth assay) PMID:37787768
- nat2: nat2delta (deletion, cell growth assay) PMID:37787768
- nbr1: nbr1delta (deletion, cell growth assay) PMID:37787768
- nca2: nca2delta (deletion, cell growth assay) PMID:37787768
- nce101: nce101delta (deletion, cell growth assay) PMID:37787768
- nce103: nce103delta (deletion, cell growth assay) PMID:37787768
- ncs1: ncs1delta (deletion, cell growth assay) PMID:37787768
- nde1: nde1delta (deletion, cell growth assay) PMID:37787768
- ndi1 (NADH dehydrogenase): ndi1delta (deletion, cell growth assay) PMID:37787768
- ndk1: ndk1delta (deletion, cell growth assay) PMID:37787768
- nep1: nep1delta (deletion, cell growth assay) PMID:37787768
- nep2 (NEDD8 protease Nep2): nep2delta (deletion, cell growth assay) PMID:37787768
- new15 (mitochondrial 54S ribosomal protein bL35m): new15delta (deletion, cell growth assay) PMID:37787768
- ngg1: ngg1delta (deletion, cell growth assay) PMID:37787768
- nhm1: nhm1delta (deletion, cell growth assay) PMID:37787768
- nhp6: nhp6delta (deletion, cell growth assay) PMID:37787768
- nht1: nht1delta (deletion, cell growth assay) PMID:37787768
- nic1: nic1delta (deletion, cell growth assay) PMID:37787768
- nmd5: nmd5delta (deletion, cell growth assay) PMID:37787768
- nmt1: nmt1delta (deletion, cell growth assay) PMID:37787768
- nnr2: nnr2delta (deletion, cell growth assay) PMID:37787768
- noc12: noc12delta (deletion, cell growth assay) PMID:37787768
- nog2 (ribosome export GTPase): nog2delta (deletion, cell growth assay) PMID:37787768
- nop16 (ribosome biogenesis protein Nop16): nop16delta (deletion, cell growth assay) PMID:37787768
- nop52: nop52delta (deletion, cell growth assay) PMID:37787768
- not2: not2delta (deletion, cell growth assay) PMID:37787768
- npg1: npg1delta (deletion, cell growth assay) PMID:37787768
- npp106 (nucleoporin Npp106): npp106delta (deletion, cell growth assay) PMID:37787768
- npr2: npr2delta (deletion, cell growth assay) PMID:37787768
- nrk1: nrk1delta (deletion, cell growth assay) PMID:37787768
- nrl1: nrl1delta (deletion, cell growth assay) PMID:37787768
- nrm1: nrm1delta (deletion, cell growth assay) PMID:37787768
- nro1: nro1delta (deletion, cell growth assay) PMID:37787768
- nse6: nse6delta (deletion, cell growth assay) PMID:37787768

Phenotype: resistance to egtazic acid
An increased chemical resistance phenotype observed in the vegetative growth phase of the life cycle in which cells grow in the presence of a higher concentration of egtazic acid than normal.
Identifier: FYPO:0009038
Synonyms: resistance to egtazic acid during vegetative growth; resistant to egtazic acid
Parent terms: is a increased resistance to chemical during vegetative growth
